# adult antennal lobe projection neuron vPN

Organism: Drosophila melanogaster
Source: Alliance of Genome Resources curated wild-type expression

Any antennal lobe projection neuron (FBbt:00007422) that overlaps some adult (FBbt:00003004) and develops from some neuroblast BAla1 (FBbt:00067348).

Genes expressed here (4):
- Eaat2 (Excitatory amino acid transporter 2): (adult stage, in situ reporter) PMID:21484805
- Tmc (Transmembrane channel-like): (adult stage, in situ reporter) PMID:27478019
- ct (cut): (adult stage, immunohistochemistry) PMID:17276922
- Lim1 (LIM homeobox 1): (adult stage, immunohistochemistry) PMID:17276922

Further genes annotated to more specific terms (2):
Chi, Ten-a

Identifier: FBbt:00007437
Synonyms: vPN
Parent terms: is a supraesophageal ganglion neuron; is a adult ALv1 lineage neuron; is a adult antennal lobe projection neuron; is a antennal lobe projection neuron vPN
Child terms with annotated genes: adult uniglomerular antennal lobe projection neuron vPN (4)
